# TSPAN4

Organism: Homo sapiens
Source: Harmonizome dataset Pathway Commons Protein-Protein Interactions
Set type: interacting protein
Association: protein-protein associations from low-throughput or high-throughput protein-protein interaction data
Measurement: association by data aggregation

tetraspanin 4. The protein encoded by this gene is a member of the transmembrane 4 superfamily, also known as the tetraspanin family. Most of these members are cell-surface proteins that are characterized by the presence of four hydrophobic domains. The proteins mediate signal transduction events that play a role in the regulation of cell development, activation, growth and motility. This encoded protein is a cell surface glycoprotein and is similar in sequence to its family member CD53 antigen. It is known to complex with integrins and other transmembrane 4 superfamily proteins. Alternatively spliced transcript variants encoding different isoforms have been identified. [provided by RefSeq, Jul 2008] (NCBI Entrez Gene Database, 7106)

Genes (9):
CD46, CD81, CD9, CLDN11, CREB3, ITGA3, ITGA6, ITGB1, UBC

Link: http://www.ncbi.nlm.nih.gov/gene/7106
